Organism: Homo sapiens
Source: Rat Genome Database disease ontology annotations
Evidence codes: IAGP association of genotype and phenotype

Genes annotated directly (2):
- COL3A1 (collagen type III alpha 1 chain): IAGP from ClinVar
- FLNA (filamin A): IAGP from ClinVar PMID:25741868

Disease: Familial Thoracic Aortic Aneurysm 2
Identifier: DOID:9009005
Synonyms: AAT2; FAA2
Parent terms: is a thoracic aortic aneurysm
